microRNA set: negative regulation of phosphatidylinositol biosynthetic process (GO:0010512)
Species: Homo sapiens
Database: miEAA, GO Annotations indirect mature

microRNAs (81):
- hsa-miR-4716-3p
- hsa-miR-184
- hsa-miR-6859-5p
- hsa-miR-221-3p
- hsa-miR-7847-3p
- hsa-miR-29b-3p
- hsa-miR-3179
- hsa-miR-519d-3p
- hsa-let-7f-5p
- hsa-miR-6794-5p
- hsa-miR-625-5p
- hsa-miR-6809-3p
- hsa-miR-26b-5p
- hsa-miR-6831-5p
- hsa-miR-203a-5p
- hsa-let-7g-5p
- hsa-let-7b-5p
- hsa-miR-3125
- hsa-miR-6758-5p
- hsa-miR-4436a
- hsa-miR-6132
- hsa-miR-106a-5p
- hsa-miR-514a-3p
- hsa-miR-6817-3p
- hsa-miR-6745
- hsa-miR-519c-3p
- hsa-miR-6733-5p
- hsa-miR-7110-3p
- hsa-let-7a-5p
- hsa-miR-6088
- hsa-miR-3916
- hsa-miR-4770
- hsa-miR-3689d
- hsa-miR-6832-5p
- hsa-miR-488-3p
- hsa-miR-519b-3p
- hsa-miR-6895-5p
- hsa-miR-106b-5p
- hsa-miR-4500
- hsa-let-7e-5p
- hsa-miR-130b-5p
- hsa-miR-6730-5p
- hsa-miR-1909-3p
- hsa-miR-5196-5p
- hsa-let-7c-5p
- hsa-miR-146b-3p
- hsa-miR-6079
- hsa-miR-4768-5p
- hsa-miR-5681a
- hsa-miR-6856-5p
- hsa-miR-4451
- hsa-miR-4753-3p
- hsa-miR-4747-5p
- hsa-miR-6851-5p
- hsa-miR-98-5p
- hsa-miR-6880-5p
- hsa-miR-526b-3p
- hsa-miR-6722-3p
- hsa-miR-4533
- hsa-miR-17-5p
- hsa-miR-6873-3p
- hsa-miR-4640-5p
- hsa-miR-3202
- hsa-miR-6836-5p
- hsa-miR-363-5p
- hsa-miR-4458
- hsa-miR-514b-3p
- hsa-miR-519a-3p
- hsa-miR-93-5p
- hsa-miR-3122
- hsa-let-7d-5p
- hsa-miR-20b-5p
- hsa-miR-5000-3p
- hsa-miR-3153
- hsa-let-7i-5p
- hsa-miR-6739-5p
- hsa-miR-143-3p
- hsa-miR-3927-3p
- hsa-miR-4726-5p
- hsa-miR-20a-5p
- hsa-miR-6833-3p
